# negative regulation of glial cell proliferation (GO:0060253)

Organism: Rattus norvegicus
Source: miEAA, GO Annotations indirect mature

microRNAs (9):
rno-miR-106b-5p, rno-miR-181a-5p, rno-miR-30a-5p, rno-miR-30b-5p, rno-miR-30c-5p, rno-miR-34a-3p, rno-miR-34a-5p, rno-miR-93-5p, rno-miR-9a-3p
